GOBP_CYTOKINE_PRODUCTION
Homo sapiens, MSigDB 2026.2.Hs, GO biological process

cytokine production

Exact source: GO:0001816

Members (868):
ABCC8, ABCD1, ABCD2, ACE2, ACKR1, ACOD1, ADAM10, ADAM17, ADAM8, ADAMTS3, ADCY7, ADCYAP1, ADIPOQ, ADRA2A, AFAP1L2, AGER, AGPAT1, AGPAT2, AGT, AIF1, AIM2, AIRE, AKAP12, AKAP8, AKIRIN2,
ALOX15B, ALOX5, ANXA1, ANXA4, APOA1, APOA2, APOD, APP, APPL1, APPL2, ARFGAP2, ARFGEF2, ARG1, ARG2, ARHGEF2, ARID5A, ARNT, ARRB1, ARRB2, ARRDC4, ASB1, ATF4, ATG12, ATG5, ATP2B1,
ATP6AP2, AXL, AZU1, B2M, BANF1, BATF, BCL10, BCL3, BCL6, BCL6B, BMPR1A, BPI, BRCA1, BSG, BST2, BTK, BTLA, BTN1A1, BTN2A1, BTN2A2, BTN2A3P, BTN3A1, BTN3A2, BTN3A3, BTNL10P,
BTNL2, BTNL3, BTNL8, BTNL9, C1QBP, C1QTNF3, C1QTNF4, C3, C3AR1, C5, C5AR1, C5AR2, CACTIN, CADM1, CALCA, CALHM6, CAMP, CAPN2, CARD11, CARD16, CARD17P, CARD18, CARD8, CARD9, CASP1,
CASP3, CASP8, CCBE1, CCDC88B, CCL1, CCL19, CCL3, CCN4, CCR2, CCR7, CD14, CD160, CD2, CD200, CD200R1, CD226, CD24, CD244, CD274, CD276, CD28, CD33, CD34, CD36, CD4,
CD40LG, CD46, CD47, CD55, CD58, CD6, CD7, CD74, CD80, CD81, CD84, CD86, CEACAM1, CEACAM20, CEBPB, CEBPG, CGAS, CHI3L1, CHIA, CHID1, CHRNA7, CHUK, CIDEA, CLC, CLEC12A,
CLEC4A, CLEC4E, CLEC5A, CLEC6A, CLEC7A, CLEC9A, CLECL1, CLNK, CLU, CMA1, CMKLR1, COL3A1, CPTP, CR1, CREB1, CRLF2, CRP, CRTAM, CRYBA1, CSF1R, CSF2, CSK, CTPS1, CUEDC2, CUL3,
CX3CL1, CX3CR1, CXCL17, CXCL8, CYBA, CYBB, CYLD, CYP1B1, CYRIB, DDIT3, DDT, DDX1, DDX21, DDX3X, DDX56, DEFA5, DEFB114, DEFB124, DEFB131A, DENND1B, DHX33, DHX35, DHX36, DHX58, DHX9,
DICER1, DLL1, DRD2, DTX4, DUOX1, EBI3, EGR1, EIF2AK2, EIF2AK3, ELANE, ELF4, EOLA1, EPHB2, EREG, ERMAP, ERRFI1, EXTL3, EZH2, F11R, F2, F2R, F2RL1, F3, FADD, FBLN1,
FCER1G, FCGR1A, FCGR1BP, FCGR2A, FCGR2B, FCGR2C, FCGR3A, FCN1, FERMT1, FFAR1, FFAR2, FFAR3, FFAR4, FGR, FLT4, FN1, FOSL2, FOXJ1, FOXP1, FOXP3, FRMD8, FURIN, FXR1, FZD5, G3BP1,
GAPDH, GARIN5A, GAS6, GATA3, GATA4, GATA6, GBA1, GBP1, GBP5, GBP7, GDF2, GHRL, GHSR, GIT1, GLMN, GLTPD2, GPATCH3, GPNMB, GPR174, GPR65, GSDMD, GSK3B, GSTP1, HAVCR2, HDAC7,
HDAC9, HFE, HHLA2, HIC2, HIF1A, HILPDA, HK1, HLA-A, HLA-B, HLA-DPA1, HLA-DPB1, HLA-DRB1, HLA-E, HLA-F, HLA-G, HMGB1, HMGB2, HMHB1, HMOX1, HMSD, HOMER2, HOMER3, HPSE, HSP90AA1, HSPA1A,
HSPA1B, HSPB1, HSPD1, HTR2A, HTR2B, HYAL2, ICOSLG, IFI16, IFIH1, IFNA2, IFNB1, IFNG, IFNGR1, IFNL1, IFT54, IGF1, IGF2BP1, IGF2BP2, IGF2BP3, IGHD, IKBKB, IKBKE, IL10, IL10RA, IL12A,
IL12B, IL12RB1, IL12RB2, IL13, IL13RA2, IL15, IL16, IL17A, IL17B, IL17D, IL17F, IL17RA, IL17RB, IL17RC, IL17RE, IL17REL, IL18, IL18R1, IL18RAP, IL19, IL1A, IL1B, IL1R1, IL1R2, IL1RAP,
IL2, IL20RA, IL20RB, IL21, IL23A, IL23R, IL26, IL27, IL27RA, IL32, IL33, IL33R, IL36A, IL36B, IL36G, IL36R, IL36RN, IL37, IL4, IL4R, IL6, IL6R, IL6ST, IL7, IL9,
ILRUN, INAVA, INHA, INHBA, INHBB, INS, IRAK1, IRAK3, IRF1, IRF2, IRF3, IRF4, IRF5, IRF7, IRF8, IRGM, ISG15, ISL1, ITCH, ITGAV, ITGB6, ITK, JAK2, JAK3, JUN,
KAT2A, KAT5, KAT8, KIR2DL4, KIT, KLF15, KLF2, KLF4, KLHL22, KLRF2, KPNA2, LACC1, LAMTOR5, LAPTM4B, LAPTM5, LBP, LEF1, LEP, LEPR, LGALS9, LGALS9B, LGALS9C, LGR4, LILRA2, LILRA4,
LILRA5, LILRB1, LILRB2, LILRB4, LITAF, LITAFD, LPL, LRRC19, LRRK2, LTA, LTB, LTBP1, LTBR, LTF, LUM, LURAP1, LY9, LY96, LYN, MACIR, MALT1, MAP2K5, MAP3K7, MAPK11, MAPK13,
MAPK14, MAPK9, MAPKAPK2, MAPKBP1, MAST2, MAVS, MC1R, MDK, MEFV, MIF, MIR100, MIR101-1, MIR105-1, MIR106A, MIR106B, MIR107, MIR125A, MIR125B1, MIR128-1, MIR129-1, MIR130A, MIR132, MIR134, MIR135A1, MIR136,
MIR140, MIR142, MIR144, MIR145, MIR146A, MIR146B, MIR147A, MIR149, MIR152, MIR155, MIR15A, MIR15B, MIR16-1, MIR17, MIR181A2, MIR181C, MIR181D, MIR182, MIR185, MIR192, MIR194-1, MIR195, MIR197, MIR199A1, MIR19A,
MIR19B1, MIR200B, MIR200C, MIR203A, MIR204, MIR205, MIR206, MIR20A, MIR20B, MIR21, MIR210, MIR214, MIR215, MIR217, MIR221, MIR222, MIR24-1, MIR26A1, MIR26B, MIR27B, MIR28, MIR29B1, MIR302A, MIR302C, MIR302D,
MIR31, MIR320A, MIR324, MIR338, MIR34A, MIR361, MIR365A, MIR372, MIR373, MIR378A, MIR383, MIR411, MIR488, MIR504, MIR506, MIR520B, MIR520C, MIR520G, MIR520H, MIR590, MIR657, MIR675, MIR708, MIR766, MIR874,
MIR877, MIR920, MIR92A1, MIR93, MIR935, MIR98, MIRLET7C, MIRLET7F1, MMP12, MMP8, MOG, MORC3, MPHOSPH8, MRGPRX2, MUL1, MYB, MYD88, N4BP1, NAIP, NAV3, NCKAP1L, NFAM1, NFKB1, NFKBIA, NFKBIL1,
NLRC3, NLRC4, NLRP1, NLRP10, NLRP12, NLRP2, NLRP3, NLRP7, NLRP9, NMB, NMBR, NMU, NOD1, NOD2, NODAL, NOS2, NOX1, NOX5, NPLOC4, NPTN, NR1H4, NR4A3, NRDC, OAS1, OAS2,
OAS3, OPA1, ORM1, ORM2, OSM, OTUD5, OTUD7B, P2RX7, PAEP, PANX1, PANX2, PANX3, PARK7, PATZ1, PBLD, PCSK5, PDCD1LG2, PDCD4, PDE4B, PDE4D, PER1, PF4, PHB1, PIBF1, PIK3CD,
PIK3CG, PKP3, PLA2G1B, PLA2R1, PLAGL1, PLCB1, PLCG2, PML, PNP, POLA1, POLR3A, POLR3B, POLR3C, POLR3D, POLR3F, POLR3G, POMC, POSTN, POU2AF1, POU2F2, PPARA, PPHLN1, PPM1B, PPP1R11, PQBP1,
PRG3, PRKACA, PRKCA, PRKCQ, PRKCZ, PRKD2, PRNP, PSEN1, PSG9, PSMA1, PSMA2, PSMA3, PSMA4, PSMA5, PSMA6, PSMA7, PSMB1, PSMB10, PSMB2, PSMB3, PSMB4, PSMB8, PSMB9, PTGER4, PTGS2,
PTPN11, PTPN22, PTPN6, PTPRC, PTPRJ, PTPRS, PYCARD, PYDC1, PYDC2, QKI, RAB1A, RAB2B, RAB7B, RAC1, RAD21, RAET1G, RARA, RBM47, RBX1, REL, RELA, RELB, RFTN1, RGCC, RIGI,
RIOK3, RIPK1, RIPK2, RIPK3, RNF125, RNF135, RNF216, RNF26, ROCK2, RORA, RPS6KA4, RPS6KA5, RSAD2, RTN4, RUNX1, S100A13, SAA1, SARS1, SCAMP5, SCIMP, SCRIB, SECTM1, SELENOK, SELENOS, SEMA7A,
SERPINB1, SERPINB7, SERPINE1, SERPINF2, SETD2, SETD4, SIGIRR, SIGLEC1, SIGLEC16, SIRPA, SIRT1, SLAMF1, SLAMF6, SLC11A1, SLC2A10, SLC7A5, SMAD3, SMAD4, SMAD7, SNAI2, SOCS5, SOD1, SORL1, SPHK1, SPHK2,
SPN, SPTBN1, SRGN, SSC5D, STAT1, STAT3, STING1, STMP1, STOML2, SULF1, SULF2, SYK, SYT11, TANK, TASOR2, TBK1, TBX21, TGFB1, TGFB2, TGFB3, THBS1, TICAM1, TICAM2, TIGIT, TIRAP,
TLR1, TLR2, TLR3, TLR4, TLR5, TLR6, TLR7, TLR8, TLR9, TMED10, TMEM219, TMIGD2, TNF, TNFAIP3, TNFRSF14, TNFRSF1B, TNFRSF21, TNFRSF8, TNFSF14, TNFSF4, TOMM70, TRADD, TRAF2, TRAF3, TRAF3IP2,
TRAF3IP3, TRAF6, TRAIP, TREM2, TRIB2, TRIL, TRIM15, TRIM16, TRIM21, TRIM27, TRIM28, TRIM56, TRIM6, TRIM65, TRPM4, TRPV4, TSKU, TSLP, TSPO, TWIST1, TWSG1, TXK, TYROBP, UAP1, UBA5,
UCN, UFC1, UFD1, UFSP2, USP22, USP50, VSIG4, VSIR, VTCN1, WNT5A, XAF1, XBP1, XCL1, XIAP, YY1, ZBTB1, ZBTB12, ZBTB14, ZBTB17, ZBTB2, ZBTB20, ZBTB25, ZBTB26, ZBTB32, ZBTB33,
ZBTB34, ZBTB35, ZBTB37, ZBTB39, ZBTB45, ZBTB49, ZBTB6, ZBTB7B, ZC3H12A, ZC3HAV1, ZCCHC3, ZFP36, ZFPM1, ZNF134, ZNF572, ZNF580, ZNF683, ZP3
